GO term: actin filament-based process
Species: Danio rerio
Database: Gene Ontology annotations
Description: Any cellular process that depends upon or alters the actin cytoskeleton, that part of the cytoskeleton comprising actin filaments and their associated proteins.
Identifier: GO:0030029
Parent terms: is a cellular process
Child terms with annotated genes: actin cytoskeleton organization (293); actin filament-based movement (14); actin filament severing (6)
Aspect: biological process
Evidence codes: IEA electronic annotation

Genes annotated directly (2):
- myh9a (myosin, heavy chain 9a, non-muscle): involved in, IEA
- myh9b (myosin, heavy chain 9b, non-muscle): involved in, IEA

Further genes annotated to more specific terms (299):
acap2a, ache, actb2, actn2b, actr2a, actr2b, actr3b, adprhl1, aif1l, alkbh4, amot, amotl1, amotl2a, amotl2b, anln, arhgap25, arhgef10, arhgef10la, arhgef10lb, arhgef11, baiap2a, baiap2l1a, baiap2l1b, baiap2l2b, bcl2l16,
brk1, cap2, capzb, catip, cbfb, ccdc88c, cd2ap, cdc42bpab, cdc42bpb, cisha, cmlc1, cnn1a, cnn1b, cnn2, coro1ca, coro1cb, coro2aa, coro6, cryabb, csrp3, daam1a, daam1b, daam2, dbnlb, desma,
diaph2, dlg1a, dlg1b, dnajb6b, dpysl3, ehbp1, elmo1, elmo3, enah, epb41a, epb41b, epb41l2, epb41l3a, epb41l4b, evla, evlb, eys, fam171a1, fhdc1, fhdc2, fhdc3, fhdc4, fhl3a, fhl3b, fhod1,
fhod3a, fhod3b, flii, flna, flnba, flnbb, flnca, flncb, fmn1, fmn2a, fmn2b, fmnl1a, fmnl1b, fmnl2a, fmnl2b, fmnl3, fscn1b, fscn2a, fut8a, gas2b, gas2l1, gas2l2, gjd6, gne, grid2ipa,
gsna, hip1, hip1rb, hs3st1l1, hspb9l, inf2, iqgap2, itgb5, jmy, kcne4, klf1, klhl41a, klhl41b, lcp1, lima1b, limd2, limk1b, lix1, lix1l, llgl1, llgl2, lmod1a, lmod2a, lmod2b, lmod3,
lrrc39, marchf7, marcksl1a, marcksl1b, mcu, mef2aa, mef2ca, megf10, mical1, mical2a, mical2b, mical3a, mical3b, micall2b, mink1, mnmip1, msrb2, mybpc2a, mybpc2b, mybpha, myh10, myh11a, myh11b, myh7, myh7l,
mylk3, mylpfa, mylpfb, myo18aa, myo18b, myo1ca, myo1d, myo1f, myo1g, myo1ha, myo5ab, myo5b, myo5c, myo6a, myo6b, myo9bl, myom1a, myom1b, myom2a, myot, myoz1b, naca, nckap1, neb, nrap,
orai1b, pacsin1b, pacsin2, pard3ab, pdlim2, pdlim3b, pdlim7, pfn1, pfn2b, pgm5, phactr3b, phactr4a, phactr4b, plecb, pls1, pls3, popdc1, ppp1r9a, ppp1r9ala, ppp1r9alb, ppp1r9ba, ppp2r3a, prox1a, qki2, qkia,
qkib, rab11fip5a, rab11fip5b, rab13, rab25a, rflnb, rhoaa, rhoab, rhoac, rhobtb1, rhobtb2b, rhobtb4, rhocb, rhoga, rhoh, rhoj, rhoub, rock1, rock2b, rtkna, rtknb, samd14, scin, scinlb, sdc4,
septin15, setd3, shroom1, shroom2a, shroom4, shtn1, si:ch211-133l11.10, si:ch211-195o20.7, si:ch211-218o21.4, si:ch211-236d3.4, si:ch73-362m14.4, si:dkey-178k16.1, si:dkey-197j19.6, si:dkey-238i5.2, si:dkey-40c11.2, sipa1l1, smo, smyd1a, specc1, specc1la, specc1lb, spire1a, spire1b, spire2, sptan1,
sptb, srgap2, srpk3, ssh1b, ssh2a, ssh2b, stard13b, stard8, styxl2, syne2b, tagln, tango2, tcap, tesk1a, tesk1b, thsd7aa, tln1, tmsb, tmsb2, tnni2a.4, tnnt3a, tnnt3b, tpm3, tpma, trpv4,
ttc17, ttc8, ttn.1, twf2b, unc45b, vangl2, vaspb, vcp, vgll4a, vill, wasa, wasf1, wasf2, wasf3a, washc1, washc3, washc5, wasla, xirp1, xirp2a, xirp2b, zgc:109889, zgc:114123, zgc:162872
